Organism: Homo sapiens
Source: Rat Genome Database disease ontology annotations
Evidence codes: EXP inferred from experiment; IAGP association of genotype and phenotype

Genes annotated directly (2):
- KCNK9 (potassium two pore domain channel subfamily K member 9): EXP from CTD; IAGP from ClinVar; IAGP from OMIM; 2 more
- TRPM3 (transient receptor potential cation channel subfamily M member 3): IAGP from ClinVar PMID:25741868

Disease: Birk-Barel syndrome
A syndrome that is characterized by intellectual disability, hypotonia, hyperactivity and facies, has material basis in heterozygous mutation in the KCNK9 gene on chromosome 8q24.
Identifier: DOID:0050675
Synonyms: BIBARS; Birk-Barel intellectual disability dysmorphism syndrome; Birk-Barel mental retardation dysmorphism syndrome; KCNK9-RELATED CONDITION; mental retardation with hypotonia and facial dysmorphism
Parent terms: is a autosomal dominant disease; is a intellectual disability; is a syndrome; is a Muscle Hypotonia; is a Craniofacial Abnormalities
